catalytic activity, acting on DNA
Bos taurus, Gene Ontology annotations

Catalytic activity that acts to modify DNA.

Identifier: GO:0140097
Parent terms: is a catalytic activity, acting on a nucleic acid
Child terms with annotated genes: DNA strand exchange activity (2); DNA ligase activity (3); DNA topoisomerase activity (6); DNA nuclease activity (64); transposase activity (2); ATP-dependent activity, acting on DNA (109); DNA-methyltransferase activity (3); DNA N-glycosylase activity (12); DNA polymerase activity (31); DNA demethylase activity (5); 5'-deoxyribose-5-phosphate lyase activity (6); cohesin loader activity (2); tyrosyl-DNA phosphodiesterase activity (2); DNA 5-methylcytosine dioxygenase activity (3); phosphodiesterase activity, acting on 3'-phosphoglycolate-terminated DNA strands (1); cohesin unloader activity (2); DNA/DNA annealing activity (7)
Aspect: molecular function
Evidence codes: IEA electronic annotation

Genes annotated directly (1):
- DMC1 (DNA meiotic recombinase 1): enables, IEA

Further genes annotated to more specific terms (222):
A0ABI0NQN4, A0ABI0NR23, A0ABI0NTA4, A0ABI0P1G1, A0ABI0P1R5, ADGB, ALKBH1, ALKBH2, ALKBH3, ALKBH4, ANKLE1, APEX1, APEX2, APLF, ARID1A, ASCC3, ASTE1, ATAD5, BABAM2, BLM, BPTF, BRIP1, BTAF1, CECR2, CHD1L,
CHD3, CHD4, CHD6, CHD7, CHD8, CHTF18, CHTF8, DAXX, DCLRE1C, DDX1, DDX11, DFFB, DHX30, DHX36, DHX9, DICER1, DNA2, DNASE1, DNASE1L1, DNASE1L2, DNASE1L3, DNASE2, DNASE2B, DNMT1, DNMT3A,
DNMT3B, DNTT, DSCC1, EME1, EME2, ENDOG, ENDOV, ERCC1, ERCC2, ERCC3, ERCC4, ERCC6, ERCC6L, EXD2, EXO1, EXO5, EXOG, FANCM, FBH1, FEN1, FTO, G3BP1, GEN1, HELB, HELLS,
HELQ, HFM1, HLTF, HMGA2, IGHMBP2, INO80, ISG20, LIG1, LIG3, LIG4, LYRM1, MAU2, MBD4, MCM2, MCM3, MCM4, MCM5, MCM6, MCM7, MCM8, MCM9, MGME1, MLH1, MLH3, MORC2,
MPG, MRE11, MSH2, MSH3, MSH4, MSH5, MSH6, MUS81, MUTYH, MYO18A, N4BP2, NAV2, NEIL1, NEIL2, NEIL3, NIPBL, NME1, NME5, NME7, NTHL1, OGG1, PCNA, PDS5A, PDS5B, PGBD5,
PIF1, PLD3, PLD4, PMS1, PMS2, POLA1, POLB, POLD1, POLD3, POLD4, POLE, POLG, POLG2, POLH, POLI, POLK, POLL, POLM, POLN, POLQ, PRIMPOL, PTGES3, RAD17, RAD50, RAD51,
RAD51B, RAD51C, RAD51D, RAD54L, RAD54L2, RAD9A, RAG1, RBBP4, RECQL, RECQL4, RECQL5, REV1, REV3L, REXO2, RFC1, RFC2, RFC3, RFC4, RFC5, RPS3, RSF1, RTEL1, RUVBL1, RUVBL2, SETX,
SLX1A, SMARCA4, SMARCA5, SMARCAD1, SMARCAL1, SMARCB1, SMARCC1, SMARCD1, SMARCD2, SMARCD3, SMUG1, SND1, SPO11, SRCAP, SUPV3L1, TATDN1, TATDN3, TDG, TDP1, TDP2, TEP1, TERF2, TERT, TET1, TET2,
TET3, THAP9, TOP1, TOP2A, TOP2B, TOP3A, TOP3B, TP53, TREX1, TTF2, TWNK, UCHL3, UNG, UPF1, WAPL, WRN, XRCC2, XRCC3, XRCC5, XRCC6, ZGRF1, ZRANB3
